# negative regulation of intracellular transport

Organism: Macaca mulatta
Source: Gene Ontology annotations
Aspect: biological process
Evidence codes: IEA electronic annotation

Any process that stops, prevents, or reduces the frequency, rate or extent of the directed movement of substances within cells.

Genes annotated directly (2):
- CRYAA (crystallin alpha A): involved in, IEA
- CRYAB (crystallin alpha B): involved in, IEA

Further genes annotated to more specific terms (25):
APOD, ARFIP1, ARHGAP1, ARHGAP8, BARD1, CD36, CHP1, DDX39A, FAM76B, FERMT1, INSIG1, MDFIC, NFKBIA, NUP153, PARK7, PCSK9, RAB23, RANGAP1, SNX12, SNX3, SP100, TPR, UFM1, YWHAB, YWHAE

Identifier: GO:0032387
Synonyms: down regulation of intracellular transport; down-regulation of intracellular transport; downregulation of intracellular transport
Parent terms: is a regulation of intracellular transport; is a negative regulation of cellular process; is a negative regulation of transport
Regulates: negatively regulates intracellular transport
Child terms with annotated genes: negative regulation of intracellular lipid transport (1); negative regulation of nucleocytoplasmic transport (18); negative regulation of intracellular protein transport (15); negative regulation of cargo loading into COPII-coated vesicle (1); negative regulation of retrograde transport, endosome to Golgi (1); negative regulation of early endosome to late endosome transport (2); negative regulation of endocytic recycling (2)
